Polymicrogyria
Homo sapiens, DisGeNET, all sources

UMLS: C0266464
Class: Congenital Abnormality

Score 0.3 or more (2):
ADGRG1, MN1

Score 0.1 to 0.3 (165):
TUBA1A, TUBB2B, OCLN, RTTN, COL4A1, FKTN, PIK3CA, PIK3R2, FIG4, MTOR, PAX6, PI4KA, AKT3, LAMC3, KIFBP, TUBA8, AHI1, INPP5E, COL18A1, WDR62, ACTB, ACTG1, ARL3, ATP1A2, ATP6V1A,
ATP6V1E1, CCND2, COL3A1, CPT2, DAG1, DDX3X, DHCR24, DYNC1H1, ATN1, EML1, ERCC1, FH, GNB1, GRIK2, HNMT, HSD17B4, NDST1, KIF5C, MECP2, NPHP1, PDHA1, PEX1, PEX6, PEX10, PEX12,
PEX13, PEX14, PIGC, PTEN, PEX19, PEX2, PEX5, RAC1, CLIP1, SARS1, SCN1A, SCN3A, ST3GAL3, SON, TUFM, EZR, WT1, TUSC3, LAGE3, TRRAP, EOMES, PRSS12, PEX3, CRADD, PEX11B,
LARGE1, AIMP1, ZNHIT3, SNAP29, RECQL4, PEX16, MED23, TECR, CEP104, KIAA0586, GPHN, SF3B4, KATNB1, RXYLT1, WARS2, TUBB3, PIBF1, POMT1, KDM5B, B4GAT1, POLR3A, MAN1B1, USP18, RAB18, TNIK,
KATNIP, RPGRIP1L, WASHC4, ATP6V0A2, FRRS1L, RAB3GAP2, C2CD3, PHGDH, B9D1, DISC1, DCPS, GPSM2, GMPPB, POMT2, PSAT1, SLC45A1, NSDHL, CRBN, RSRC1, CC2D1A, NSUN2, MKS1, LINS1, POMGNT1, PEX26,
CCDC88A, ERMARD, FMN2, FERRY3, TBC1D24, ARHGAP31, TMEM237, CPLANE1, MBOAT7, FKRP, TCTN1, SRD5A3, FBXO31, EHMT1, CSPP1, TCTN2, ZC3H14, PGAP1, EDC3, ARMC9, KLHL15, LMAN2L, MED25, TRAPPC9, POMK,
POMGNT2, TMEM67, CEP41, TP53RK, BORCS5, METTL23, B3GALNT2, CEP120, TMTC3, BMPER, IBA57, ARL13B, HYLS1, CRPPA, SCN1A-AS1

Score below 0.1, mostly text-mined (32):
- SRPX2 (sushi repeat containing protein X-linked 2)
- AKT1 (AKT serine/threonine kinase 1)
- GRIN1 (glutamate ionotropic receptor NMDA type subunit 1)
- PIK3CB (phosphatidylinositol-4,5-bisphosphate 3-kinase catalytic subunit beta)
- PIK3CD (phosphatidylinositol-4,5-bisphosphate 3-kinase catalytic subunit delta)
- PIK3CG (phosphatidylinositol-4,5-bisphosphate 3-kinase catalytic subunit gamma)
- CTSB (cathepsin B)
- ENG (endoglin)
- FGD1 (FYVE, RhoGEF and PH domain containing 1)
- FLNA (filamin A)
- HTC2 (hypertrichosis 2 (generalized, congenital))
- IGF1 (insulin like growth factor 1)
- LAMA2 (laminin subunit alpha 2)
- MAP1B (microtubule associated protein 1B)
- MPL (MPL proto-oncogene, thrombopoietin receptor)
- PLAUR (plasminogen activator, urokinase receptor)
- PMP22 (peripheral myelin protein 22)
- SEPTIN5 (septin 5)
- ITSN1 (intersectin 1)
- TH (tyrosine hydroxylase)
- ADAMTS4 (ADAM metallopeptidase with thrombospondin type 1 motif 4)
- TUBA1B (tubulin alpha 1b)
- TUBB4A (tubulin beta 4A class IVa)
- NEDD4L (NEDD4 like E3 ubiquitin protein ligase)
- SHC2 (SHC adaptor protein 2)
- POLR3B (RNA polymerase III subunit B)
- DOCK6 (dedicator of cytokinesis 6)
- NHEJ1 (non-homologous end joining factor 1)
- GFM1 (G elongation factor mitochondrial 1)
- PRICKLE1 (prickle planar cell polarity protein 1)
- ARX (aristaless related homeobox)
- TUBB (tubulin beta class I)
